WP_ALZHEIMERS_DISEASE_AND_MIRNA_EFFECTS
Homo sapiens, MSigDB 2026.2.Hs, WikiPathways

Alzheimer 39 s disease and miRNA effects

Exact source: WP2059

Members (267):
ADAM10, ADAM17, ADRM1, AGER, AKT1, AKT2, AKT3, AMBRA1, APAF1, APBB1, APC, APC2, APH1A, APH1B, APOE, APP, ARAF, ATF4, ATF6, ATG101, ATG13, ATG14, ATG2A, ATG2B, ATP2A1,
ATP2A2, ATP2A3, AXIN1, AXIN2, BACE1, BAD, BECN1, BECN2, BID, BRAF, CACNA1C, CACNA1D, CACNA1F, CACNA1S, CALM1, CALM2, CALM3, CALML3, CALML4, CALML5, CALML6, CAPN1, CAPN2, CASP12, CASP3,
CASP7, CASP8, CASP9, CDK5, CDK5R1, CHRNA7, CHUK, CSF1, CSNK1A1, CSNK1A1L, CSNK1E, CSNK2A1, CSNK2A2, CSNK2A3, CSNK2B, CTNNB1, CYBB, CYCS, DDIT3, DKK1, DKK2, DKK4, DVL1, DVL2, DVL3,
EIF2AK2, EIF2AK3, EIF2S1, ERN1, FADD, FAS, FRAT1, FRAT2, FZD1, FZD10, FZD2, FZD3, FZD5, FZD6, FZD7, FZD8, FZD9, GAPDH, GNAQ, GPR83, GRIN1, GRIN2A, GRIN2B, GRIN2C, GRIN2D,
GSK3B, HRAS, HSD17B10, IDE, IKBKB, IL1A, IL1B, IL6, INS, INSR, IRS1, IRS2, IRS4, ITPR1, ITPR2, ITPR3, KIF5A, KIF5B, KIF5C, KLC1, KLC2, KLC3, KLC4, KRAS, LPL,
LRP1, LRP5, LRP6, MAP2K1, MAP2K2, MAP2K7, MAP3K5, MAPK1, MAPK10, MAPK3, MAPK8, MAPK9, MAPT, MCU, MIR101-1, MIR132, MIR29A, MIR29B1, MIR29C, MME, MTOR, NAE1, NCSTN, NFKB1, NOS1,
NOS2, NOX1, NOX4, NRAS, NRBF2, PIK3C3, PIK3CA, PIK3CB, PIK3CD, PIK3R1, PIK3R2, PIK3R3, PIK3R4, PLCB1, PLCB2, PLCB3, PLCB4, PPID, PPIF, PPP3CA, PPP3CB, PPP3CC, PPP3R1, PPP3R2, PSEN1,
PSEN2, PSENEN, PSMA1, PSMA2, PSMA3, PSMA4, PSMA5, PSMA6, PSMA7, PSMA8, PSMB1, PSMB2, PSMB3, PSMB4, PSMB5, PSMB6, PSMB7, PSMC1, PSMC2, PSMC3, PSMC4, PSMC5, PSMC6, PSMD1, PSMD12,
PSMD13, PSMD14, PSMD2, PSMD3, PSMD4, PSMD6, PSMD7, PSMD8, PSMD9, PTGS2, RAF1, RB1CC1, RELA, RTN3, RTN4, RYR3, SEM1, SFRP4, SLC25A31, SLC25A4, SLC25A5, SLC25A6, SNCA, TNF, TNFRSF1A,
TRAF2, TUBA1A, TUBA1B, TUBA1C, TUBA3C, TUBA3D, TUBA3E, TUBA4A, TUBA8, TUBAL3, TUBB, TUBB1, TUBB2A, TUBB2B, TUBB3, TUBB4A, TUBB4B, TUBB6, TUBB8, ULK1, ULK2, VDAC1, VDAC2, VDAC3, WIPI1,
WIPI2, WNT1, WNT10A, WNT10B, WNT11, WNT16, WNT2, WNT2B, WNT3, WNT3A, WNT4, WNT5A, WNT5B, WNT6, WNT7A, WNT7B, XBP1
